GO term: regulation of chromosome organization
Species: Danio rerio
Database: Gene Ontology annotations
Description: Any process that modulates the frequency, rate or extent of a process involved in the formation, arrangement of constituent parts, or disassembly of a chromosome.
Identifier: GO:0033044
Synonyms: regulation of chromosome organisation
Parent terms: is a regulation of organelle organization
Regulates: regulates chromosome organization
Child terms with annotated genes: regulation of sister chromatid cohesion (1); regulation of telomere maintenance (12); regulation of sister chromatid segregation (23); regulation of chromosome condensation (1); regulation of kinetochore assembly (1); negative regulation of chromosome organization (14); positive regulation of chromosome organization (4)
Aspect: biological process
Evidence codes: IEA electronic annotation

Genes annotated directly: involved in, IEA (5):
waplb, actl6a, wapla, nfrkb, ino80

Further genes annotated to more specific terms (38):
- anapc5 (anaphase promoting complex subunit 5)
- anapc2 (anaphase promoting complex subunit 2)
- anapc15 (anaphase promoting complex subunit 15)
- ufm1 (ubiquitin-fold modifier 1)
- atm (ATM serine/threonine kinase)
- slx4 (SLX4 structure-specific endonuclease subunit homolog (S. cerevisiae))
- spdl1 (spindle apparatus coiled-coil protein 1)
- znf207b (zinc finger protein 207, b)
- ylpm1 (YLP motif containing 1)
- anapc7 (anaphase promoting complex subunit 7)
- acd (ACD shelterin complex subunit and telomerase recruitment factor)
- cenpe (centromere protein E)
- ctps1a (CTP synthase 1a)
- ttk (ttk protein kinase)
- fbxo5 (F-box protein 5)
- axin2 (axin 2 (conductin, axil))
- zwilch (zwilch kinetochore protein)
- senp6a (SUMO specific peptidase 6a)
- kntc1 (kinetochore associated 1)
- zgc:113263 (zgc:113263)
- anapc1 (anaphase promoting complex subunit 1)
- bub1 (BUB1 mitotic checkpoint serine/threonine kinase)
- bub1ba (BUB1 mitotic checkpoint serine/threonine kinase Ba)
- rmi2 (RecQ mediated genome instability 2)
- ndc80 (NDC80 kinetochore complex component)
- mre11a (MRE11 homolog A, double strand break repair nuclease)
- anapc4 (anaphase promoting complex subunit 4)
- aurkb (aurora kinase B)
- rtel1 (regulator of telomere elongation helicase 1)
- tinf2 (TERF1 (TRF1)-interacting nuclear factor 2)
- mastl (microtubule associated serine/threonine kinase-like)
- tnksb (tankyrase, TRF1-interacting ankyrin-related ADP-ribose polymerase b)
- tex14 (testis expressed 14, intercellular bridge forming factor)
- bub1bb (BUB1 mitotic checkpoint serine/threonine kinase Bb)
- terf2 (telomeric repeat binding factor 2)
- znf207a (zinc finger protein 207, a)
- kat2b (lysine acetyltransferase 2B)
- ufl1 (UFM1-specific ligase 1)
